Organism: Drosophila melanogaster
Source: FlyEnrichr library GO Biological Process 2018
Set type: genes annotated to a Gene Ontology biological process

Genes (13):
- Arf1 (ADP ribosylation factor 1)
- bsk (basket)
- ctp (cut up)
- Cul1 (Cullin 1)
- Dhc64C (Dynein heavy chain 64C)
- EcR (Ecdysone receptor)
- InR (Insulin-like receptor)
- Pi3K92E (Phosphatidylinositol 3-kinase 92E)
- Roc1a (Regulator of cullins 1a)
- Sec71 (Secretory 71)
- slmb (supernumerary limbs)
- Sox14 (Sox box protein 14)
- spn-F (spn-F)

Gene list: positive regulation of neuron remodeling (GO:1904801)
